Set: Hereditary fructose intolerance
Species: Homo sapiens
Database: Enrichr library Rare Diseases AutoRIF ARCHS4 Predictions
Set type: genes associated with a disease
Resource: https://amp.pharm.mssm.edu/geneshot/

Genes (200):
ADH1A, ABCD1, C2, ESRRA, A1CF, TMEM37, FGG, F7, MGAT4B, MLXIPL, SLC39A14, RRBP1, C1orf115, ITIH2, ACSL5, EPHX1, SEMA4G, ITIH1, APOA5, ITIH4, CFHR5, FABP1, GAA, SDF4, TMEM176A,
SAA4, GRN, OSGIN1, MAT1A, SLC22A7, HGFAC, MOGS, F2, CYP2D6, NR1I2, APOC2, H6PD, C4B, AGXT, C4BPA, RBP4, FGB, MTARC2, AKR7A3, GJB1, NAGLU, F11, C8A, VTN, APOC3,
AFM, ITIH3, TMT1A, PCK1, ASGR1, MBL2, UGT2B7, ARG1, SLC2A2, PCK2, ALB, AADAC, LAMP1, APOC4-APOC2, HPR, DPYS, ALDOB, FCGRT, OAF, PAH, ADH6, MTTP, SERPINA11, C8B, KHK,
PCYT2, ASGR2, F9, FTCD, APOC1, ANPEP, GBA3, FURIN, UGT2B4, TMEM127, ACAA1, TM4SF5, PRODH2, BAAT, TF, AKR1C4, PROC, ANGPTL3, RXRA, ACADVL, CEBPA, ENTPD5, RP11-903H12.5, HPX, CREB3L3,
NR1H4, OTC, APOH, KHNYN, SEC16B, CYP27A1, NUCB1, MOGAT2, UGT1A4, CYP2C18, TMEM82, HNF4A, ACSS2, UGT2B10, A2M, SERPIND1, MST1P2, LRP5, FMO5, SLC5A9, FGA, PLG, SERPINA7, AGPAT2, ADH1C,
SERPINF2, PC, SERPINA4, SEPHS2, RP4-608O15.3, HP, GLYCTK, SLC38A3, CYP4F12, INHBC, ARHGEF10L, TDO2, CFB, KIAA2013, GPT, RETSAT, ABCG8, CES2, NAT2, HAO1, HPD, G6PC1, ORM2, CPB2, MTND4P20,
CYP2C8, KNG1, HGD, CCL15-CCL14, PLA2G12B, AGT, F5, AMBP, GLUD1, SLCO1B1, C5, GRINA, CFI, SLC28A1, TMBIM1, ORM1, SERPINA1, HSD17B6, POR, PRAP1, C4A, HNMT, CYP2C9, CYP4F2, ACOX2,
TGOLN2, AHSG, ABCB4, MAOB, ACSM5, SELENOP, SLC22A1, SLC39A5, ASL, ALDH4A1, MGAT1, C1S, CERS2, ATRN, FGL1, HPN, CHMP4B, CYP2J2, SERPINC1, MST1, OGFR, P4HB, C3, IL13RA1, ANG
